GO term: cleavage furrow formation
Species: Mus musculus
Database: Gene Ontology annotations
Description: Generation of the cleavage furrow, a shallow groove in the cell surface near the old metaphase plate that marks the site of cytokinesis. This process includes the recruitment and localized activation of signals such as RhoA at the site of the future furrow to ensure that furrowing initiates at the correct site in the cell.
Identifier: GO:0036089
Parent terms: is a cytokinetic process; is a plasma membrane invagination; part of cytoskeleton-dependent cytokinesis
Child terms with annotated genes: mitotic cleavage furrow formation (2)
Aspect: biological process
Evidence codes: IBA biological aspect of ancestor; IEA electronic annotation; IMP mutant phenotype; ISO sequence orthology; ISS sequence or structural similarity

Genes annotated directly (7):
- Aurkb (aurora kinase B): involved in, ISS; ISO; IEA
- Rhoa (ras homolog family member A): involved in, ISS; IEA; ISO
- Snx18 (sorting nexin 18): involved in, IBA; ISO
- Snx33 (sorting nexin 33): involved in, ISS; IBA; IEA; ISO
- Snx9 (sorting nexin 9): involved in, ISS; IBA; IEA; ISO
- Spire1 (spire type actin nucleation factor 1): involved in, IMP PMID:21620703; IBA
- Spire2 (spire type actin nucleation factor 2): involved in, IMP PMID:21620703; IBA

Further genes annotated to more specific terms (1):
Plk1
